# copper ion homeostasis

Organism: Canis lupus familiaris
Source: Gene Ontology annotations
Aspect: biological process
Evidence codes: IEA electronic annotation; ISS sequence or structural similarity

Any process involved in the maintenance of an internal steady state of copper ions within an organism or cell.

Genes annotated directly (2):
- ATP7B (ATPase copper transporting beta): involved in, IEA
- COMMD1 (copper metabolism domain containing 1): involved in, IEA; ISS

Further genes annotated to more specific terms (4):
ANKRD9, ATP7A, CCDC22, PRND

Identifier: GO:0055070
Parent terms: is a monoatomic cation homeostasis; is a inorganic ion homeostasis
Child terms with annotated genes: intracellular copper ion homeostasis (5)
